Relations of Homo sapiens SLC52A1 in curated interaction databases, through Pathway Commons

SLC52A1 interacts with AQP6 (IntAct/BioGRID) [PMID 32296183]; CREB3L1 (IntAct/BioGRID) [PMID 32296183]; GJA8 (IntAct/BioGRID) [PMID 32296183]; IFNGR2 (IntAct/BioGRID) [PMID 32296183]; SGCB (IntAct/BioGRID) [PMID 32296183]; SHISAL1 (IntAct/BioGRID) [PMID 32296183]; SLC7A1 (IntAct/BioGRID) [PMID 32296183]; TMEM179B (IntAct/BioGRID) [PMID 32296183]; TMEM237 (IntAct/BioGRID) [PMID 32296183].